Organism: Homo sapiens
Source: MSigDB 2026.2.Hs, GO biological process

Members (5):
CELA2A CTSD CELA2B CEACAM1 IDE

Gene set: GOBP_INSULIN_CATABOLIC_PROCESS
insulin catabolic process
Exact source: GO:1901143
